Organism: Homo sapiens
Source: DisGeNET, all sources
Class: Disease or Syndrome

Score 0.3 or more (6):
CRH, HSD17B4, POMC, TSC1, TSC2, UPB1

Disease: spasmus nutans
UMLS: C1527306
